# MP_ABNORMAL_MACROPHAGE_ANTIGEN_PRESENTATION

Organism: Mus musculus
Source: MSigDB 2026.2.Mm, Mammalian Phenotype Ontology

anomaly in the ability of macrophage phagocytic cells to process and present antigen to T lymphocytes

Members (9):
Ciita Csf2 Fcgr1 H2-Aa Ifng Nup98 Rfx5 Stat1 Sting1

Exact source: MP:0002454
